Gene list: exon-exon junction complex
Species: Homo sapiens
Database: Enrichr library Jensen COMPARTMENTS
Set type: proteins located in a subcellular compartment
Resource: http://compartments.jensenlab.org/

Genes (10):
UPF1, UHMK1, RBM8A, UPF2, CASC3, MAGOH, MAGOHB, PYM1, UPF3B, EIF4A3
